PRKCG (protein kinase C gamma)
Homo sapiens, KEA3, mentha library

Content: binding partners from mentha

Interacting proteins (37):
AFAP1, APP, ARHGEF25, CASR, CCHCR1, CTNNB1, DAB2, EPHB1, EXOC5, GABRA1, GABRA4, GFAP, GRIA4, GSK3A, HSP90AA1, HSP90AB1, HSPA4, IBTK, ITGB2, NFE2L2, NOXA1, PICK1, PRKCA, PRKCG, PTPN1,
RANBP10, RANBP9, RGS2, RIGI, SCN3A, SDC2, SMURF1, TIAM1, TOP2A, TRIM5, UBE2T, YWHAG
